GOBP_VENTRICULAR_TRABECULA_MYOCARDIUM_MORPHOGENESIS
Homo sapiens, MSigDB 2026.2.Hs, GO biological process

ventricular trabecula myocardium morphogenesis

Exact source: GO:0003222

Members (10):
- BMPR1A (bone morphogenetic protein receptor type 1A)
- DLL4 (delta like canonical Notch ligand 4)
- ENG (endoglin)
- FOXH1 (forkhead box H1)
- MED1 (mediator complex subunit 1)
- NOTCH1 (notch receptor 1)
- NRG1 (neuregulin 1)
- RBPJ (recombination signal binding protein for immunoglobulin kappa J region)
- TGFB2 (transforming growth factor beta 2)
- TGFBR1 (transforming growth factor beta receptor 1)
